Disease: Leber congenital amaurosis
Species: Danio rerio
Database: Alliance of Genome Resources disease annotations
Description: A retinal disease that is characterized by nystagmus, sluggish or no pupillary responses, and severe vision loss or blindness.
Identifier: DOID:14791
Synonyms: congenital amaurosis of retinal origin; congenital retinal blindness; dysgenesis neuroepithelialis retinae; hereditary epithelial dysplasia of retina; hereditary retinal aplasia; heredoretinopathia congenitalis
Parent terms: is a physical disorder; is a retinal disease; is a Hereditary Eye Diseases
Child terms with annotated genes: Senior-Loken syndrome (8); Leber congenital amaurosis 19 (1); Leber congenital amaurosis 9 (1); Leber congenital amaurosis 2 (3); Leber congenital amaurosis 1 (2); Leber congenital amaurosis 8 (3); Leber congenital amaurosis 12 (1); Leber congenital amaurosis 16 (1); Leber congenital amaurosis 14 (3); Leber congenital amaurosis 15 (2); Leber congenital amaurosis 5 (1); Leber congenital amaurosis 11 (2); Leber congenital amaurosis 17 (2); Leber congenital amaurosis 10 (1); Leber congenital amaurosis 6 (1); Leber congenital amaurosis 13 (1); Leber congenital amaurosis 3 (1); Leber congenital amaurosis 4 (2); Leber congenital amaurosis 7 (2); retinitis pigmentosa 7 (4); Leber congenital amaurosis with early-onset deafness (3); spondyloepiphyseal dysplasia, sensorineural hearing loss, intellectual developmental disorder, and Leber congenital amaurosis (1)
Evidence codes: IEA electronic annotation; TAS traceable author statement

Associated genes (36):
- aipl1 (AIP like 1 HSP90 co-chaperone): implicated via orthology, IEA based on AIPL1 (Hsa)
- cct2 (chaperonin containing TCP1, subunit 2 (beta)): implicated via orthology, IEA based on CCT2 (Sce), Cct2 (Mmu)
- cep290 (centrosomal protein 290): implicated, TAS (sa1383) PMID:35692607
- crb1 (crumbs cell polarity complex component 1): implicated via orthology, IEA based on CRB1 (Hsa), crb (Dme)
- crb2a (crumbs cell polarity complex component 2a): implicated via orthology, IEA based on crb (Dme)
- crb2b (crumbs cell polarity complex component 2b): implicated via orthology, IEA based on crb (Dme)
- crdh (cone RDH): implicated via orthology, IEA based on ENV9 (Sce)
- crdhl (cone RDH-like): implicated via orthology, IEA based on ENV9 (Sce)
- dhrs12lb (dehydrogenase/reductase (SDR family) member 12-like b): implicated via orthology, IEA based on ENV9 (Sce)
- dhrs13a.1 (dehydrogenase/reductase 13a, tandem duplicate 1): implicated via orthology, IEA based on ENV9 (Sce)
- dhrs13a.2 (dehydrogenase/reductase 13a, tandem duplicate 2): implicated via orthology, IEA based on ENV9 (Sce)
- dhrs13a.3 (dehydrogenase/reductase 13a, tandem duplicate 3): implicated via orthology, IEA based on ENV9 (Sce)
- dhrs13b.1 (dehydrogenase/reductase 13b, tandem duplicate 1): implicated via orthology, IEA based on ENV9 (Sce)
- dhrs13l1 (dehydrogenase/reductase (SDR family) member 13 like 1): implicated via orthology, IEA based on ENV9 (Sce)
- dhrsx (dehydrogenase/reductase X-linked): implicated via orthology, IEA based on ENV9 (Sce)
- gucy2f (guanylate cyclase 2F, retinal): implicated, TAS PMID:22378290
- iqcb1 (IQ motif containing B1): implicated via orthology, IEA based on IQCB1 (Hsa), Iqcb1 (Mmu)
- kcnj13 (potassium inwardly rectifying channel subfamily J member 13): implicated, TAS (td15) PMID:31647904
- lca5 (lebercilin LCA5): implicated, TAS (zf3156) PMID:31348989
- myo7aa (myosin VIIAa): implicated via orthology, IEA based on MYO7A (Hsa)
- myo7ab (myosin VIIAb): implicated via orthology, IEA based on MYO7A (Hsa)
- pals1a (protein associated with LIN7 1, MAGUK p55 family member a): implicated via orthology, IEA based on Pals1 (Mmu)
- pals1b (protein associated with LIN7 1, MAGUK p55 family member b): implicated via orthology, IEA based on Pals1 (Mmu)
- prph2a (peripherin 2a (retinal degeneration, slow)): implicated via orthology, IEA based on PRPH2 (Hsa)
- prph2b (peripherin 2b (retinal degeneration, slow)): implicated via orthology, IEA based on PRPH2 (Hsa)
- rd3 (retinal degeneration 3, GUCY2D regulator): implicated via orthology, IEA based on RD3 (Hsa)
- rdh12 (retinol dehydrogenase 12): implicated via orthology, IEA based on ENV9 (Sce)
- rdh12l (retinol dehydrogenase 12, like): implicated via orthology, IEA based on ENV9 (Sce)
- rdh14a (retinol dehydrogenase 14a): implicated via orthology, IEA based on ENV9 (Sce)
- rdh14b (retinol dehydrogenase 14b): implicated via orthology, IEA based on ENV9 (Sce)
- si:ch211-107o10.3 (si:ch211-107o10.3): implicated via orthology, IEA based on ENV9 (Sce)
- si:dkey-174n20.1 (si:dkey-174n20.1): implicated via orthology, IEA based on ENV9 (Sce)
- si:dkey-94e7.2 (si:dkey-94e7.2): implicated via orthology, IEA based on ENV9 (Sce)
- wwox (WW domain containing oxidoreductase): implicated via orthology, IEA based on ENV9 (Sce)
- zgc:112332 (zgc:112332): implicated via orthology, IEA based on ENV9 (Sce)
- zgc:64106 (zgc:64106): implicated via orthology, IEA based on ENV9 (Sce)

Further genes annotated to more specific terms (31):
aipl2, crx, gdf6a, gdf6b, gucy2d, ift54, impdh1a, impdh1b, lrata, lratb.1, lratb.2, nmnat1, nphp1, nphp4, otx5, rom1a, rom1b, rpe65a, rpe65b, rpe65c, rpgrip1, sdccag8, spata7, tmem218, tubb2b,
tubb4ba, tubb4bb, tulp1a, tulp1b, usp45, wdr19
